Organism: Rattus norvegicus
Source: Alliance of Genome Resources disease annotations
Evidence codes: IEA electronic annotation

Associated genes (1):
- Tbk1 (TANK-binding kinase 1): implicated via orthology, IEA based on TBK1 (Hsa)

Disease: frontotemporal dementia and/or amyotrophic lateral sclerosis 4
An amyotrophic lateral sclerosis that has material basis in mutation in the TBK1 gene on chromosome 12q14.
Identifier: DOID:0110069
Synonyms: FTDALS4
Parent terms: is a genetic disease; is a Frontotemporal Dementia and/or Amyotrophic Lateral Sclerosis
